# NCI-H1993

Organism: Homo sapiens
Source: Harmonizome dataset COSMIC Cell Line Gene Mutation Profiles
Set type: cell line
Association: gene-cell line associations by mutation of gene in cell line
Measurement: gene mutation by data aggregation

disease: adenocarcinoma; non-small cell lung cancer (lung primary) (Cell Line Ontology, CLO_0008036)

Genes (660):
ABCA12, ABCA13, ABCB1, ABCB11, ABCB5, ABCD4, ABCG2, ACE, ACIN1, ACOX3, ACOXL, ADAM12, ADAM23, ADCY10, ADCY3, ADGB, ADGRB1, ADGRG4, ADGRL3, ADRA1D, ADSL, AFF2, AGO1, AGO4, AGRN,
AIFM1, AJAP1, AKAP6, ALDH8A1, ALG8, ALMS1, AMELX, ANAPC2, ANK2, ANKH, ANKRD12, ANKRD13A, ANKRD13B, ANKRD26, ANKRD30B, ANKS1B, ANLN, ANXA9, AP1S1, APLP2, APOD, AQR, ARC, ARHGAP28, ARHGEF33,
ARL11, ARL13A, ARL3, ASH1L, ASTL, ATOSB, ATP4A, ATP7A, ATRX, AXDND1, B9D2, BBS10, BCKDHA, BCOR, BDP1, BEND2, BIRC3, BLNK, BMPR1B, BRWD3, BTK, BTNL8, C5, C5AR1, CA13,
CACNA1C, CACNA1E, CACNA1G, CACNA1I, CACNA1S, CALB1, CALHM4, CAMKV, CAMSAP1, CAND1, CAPRIN1, CAST, CASTOR1, CBFA2T3, CCDC14, CCDC71, CCDC88A, CCL11, CCNA1, CCNC, CD19, CD1B, CD207, CD5, CD86,
CDH10, CDH23, CDK5RAP2, CDKL1, CDR1, CELA3B, CENPQ, CEP131, CEP170B, CFAP44, CFAP46, CFHR1, CHST12, CIAO1, CKS1B, CLCA2, CLCN5, CLEC4D, CLRN2, CNTN4, CNTN6, COL19A1, COL1A1, COL22A1, COL27A1,
COL4A5, COL5A1, COL5A3, COL6A3, COL6A6, COMMD8, COP1, COPS6, CORO2B, COX18, CPA1, CPNE7, CPS1, CPXCR1, CRISP2, CRYL1, CSMD1, CSMD3, CST4, CTBP2, CTH, CTNNBL1, CYP27A1, CYP2C18, DAGLA,
DBR1, DCAF8L1, DCHS1, DDX17, DDX60L, DENND4B, DEPDC7, DIO3, DLG3, DLG4, DLL3, DMBX1, DNAAF5, DNAH7, DNAI1, DNAI3, DNMT3B, DOCK10, DOCK2, DOK5, DPY19L4, DRC4, DRP2, DYNC2H1, DYSF,
ECSCR, EHHADH, EIF4G2, EML5, ENGASE, EPHB2, ERO1B, ETV1, ETV2, EXD3, F2RL1, FAM47B, FASTKD4, FAT1, FAT3, FBN1, FBXO41, FHIP1B, FIBCD1, FKBP5, FLG, FLG2, FLNA, FMN2, FOXD4L1,
FOXO4, FRZB, FTMT, G3BP2, GABRA2, GABRG3, GAK, GALNT13, GALNT17, GALNT9, GASK1B, GBP6, GCM2, GCSAM, GDF10, GFOD1, GGNBP2, GK2, GLP1R, GLRA1, GNAO1, GPC4, GPR149, GPR179, GPR50,
GPRASP3, GPSM1, GPT, GREB1, GREB1L, GRIA1, GRID2, GRIP1, GRM5, GTF3C5, GUCY1A1, GUCY1A2, GZF1, GZMM, H2AC12, H2BW1, H4C5, HBB, HCLS1, HCN1, HELZ2, HERC1, HIVEP3, HLA-C, HRH4,
HRNR, HS6ST2, HSPH1, HTATIP2, HTR1A, HTR3A, HTRA2, HYDIN, HYOU1, IGSF10, IGSF9B, IL13RA1, IL17RD, IL26, INHBA, INPPL1, INSC, INSYN2B, INTS6L, IPO5, IQGAP3, IRAG1, IRGQ, IRX4, ITGA11,
ITGAM, ITIH5, ITPKB, ITPR3, ITPRID2, JAK2, JAKMIP3, JMJD7-PLA2G4B, KCNIP1, KCNK10, KCNK7, KCNN2, KIF21B, KIF27, KIF3B, KIF4A, KLF17, KTN1-AS1, LAX1, LCE2B, LCORL, LENG9, LGALS2, LMAN1L, LMNTD1,
LOXL3, LPA, LRFN5, LRP1B, LRP5, LRRC30, LRRC4C, LRRC53, LRRTM4, LRTM2, LTBP4, LY9, LYVE1, MAB21L2, MAD1L1, MAGEA6, MAGEB6, MAGEE2, MAGI2, MAP2, MAP3K19, MAPK7, MARK4, MAS1, MAST2,
MCM2, MDC1, MED12, MIA2, MINDY4, MIPEP, MTRR, MUC12, MUC16, MUC17, MUC5AC, MUC5B, MUSK, MYBPC1, MYCBP2, MYH1, MYH15, MYO9A, MYOT, N4BP2, NAT10, NAV3, NBEAL1, NBL1, NBPF14,
NCKAP1L, NCKAP5, NCOA2, NCR1, NDST1, NDST3, NDUFS4, NECTIN4, NEGR1, NEMF, NEURL2, NFATC2, NFATC3, NFE2, NHS, NIBAN1, NINL, NKAP, NLN, NLRC4, NMBR, NOS2, NOTCH4, NOX3, NPHP1,
NPHP4, NRXN1, NSFL1C, NSUN5, NUP54, NUP88, OBSCN, OC90, OCA2, ODF2L, OPLAH, OR12D3, OR14J1, OR14K1, OR1S2, OR2G2, OR2M5, OR2T10, OR2T6, OR4K1, OR4K2, OR51A4, OR51G2, OR52A4P, OR52D1,
OR52H1, OR5D13, OR5H6, OR6C1, OR6K3, OR7A5, OR9Q2, OTOG, OTOP2, OTOP3, OXGR1, P2RX5, P2RY10, PAPPA2, PAQR9, PARP1, PARP4, PAXIP1, PCDHA13, PCDHA3, PCDHA9, PCDHB14, PCDHB5, PCDHGA12, PCDHGA8,
PCGF1, PCLO, PDE1C, PDHA2, PDP2, PDZRN4, PELI1, PEX5L, PF4V1, PGGHG, PGS1, PHACTR1, PHKA1, PHLPP1, PIEZO2, PIK3C2B, PJA1, PKHD1, PKP2, PLCB4, PLXNA3, PODN, POLA1, POLE, POLR2A,
POPDC2, POSTN, POTEA, POTEH, PPHLN1, PPP2R1A, PPP3R2, PPP4R3A, PPP6R3, PRB2, PRDM14, PRKCZ, PRKDC, PRKX, PRR16, PRR23B, PRSS2, PRSS55, PRUNE2, PRX, PSG6, PSME4, PTCD3, PTCH1, PTPRB,
PTPRN, PTPRN2, PUF60, PXDNL, PYGL, QRICH1, QRICH2, RAI2, RAPGEF6, RBBP8, RBM7, RBP3, RFTN2, RHO, RIPOR1, ROCK2, ROS1, RP1L1, RSAD2, RTTN, RYR1, RYR2, RYR3, SACK1C, SALL1,
SATB1, SCN11A, SCN3A, SCN3B, SCN7A, SCUBE2, SDK2, SDS, SELP, SERPINA4, SH3BP1, SH3TC1, SHE, SI, SIRPB2, SIX6, SLC25A17, SLC34A1, SLC38A12, SLC39A4, SLC44A5, SLC4A4, SLC5A12, SLC5A7, SLC6A16,
SLC6A6, SLC7A14, SLC9A6, SLF1, SLIT3, SNRNP35, SORCS3, SOX8, SP140, SPAG6, SPDYE3, SPEF2, SPTA1, SRPX2, STAG1, STAP1, STARD8, STAT6, STIM2, STK11, STK36, STXBP5L, SUGP1, SULF2, SULT1E1,
SUN1, SYNDIG1, SYNE2, SYNJ2, TACR3, TAF6, TAPBP, TBC1D30, TBCD, TBX22, TEAD2, TEC, TENM1, TEP1, TERF1, TEX11, TIAL1, TIAM2, TLCD4, TLN2, TLR4, TMEM131, TMPRSS11A, TMPRSS15, TNKS,
TNNI3K, TP53, TP53TG5, TRANK1, TRIM37, TRIM49, TRIM58, TRIOBP, TRO, TRPC3, TRPS1, TSHZ2, TSHZ3, TTC38, TTN, TUBA3C, TUBA3E, TXNDC2, UBXN6, UGT2A1, UNC13A, UNC79, UNC80, UNC93A, UPF2,
URB1, UTRN, VANGL2, VBP1, VCAN, VPS13C, VPS41, VPS54, VSIG8, VSTM1, VWA5B1, VWCE, WASF2, WDFY3, WDR17, WDR44, WDR45, WDR46, WDR53, WDR74, XDH, XIRP2, XPO4, YLPM1, ZBBX,
ZBTB40, ZFP37, ZFPM1, ZFPM2, ZMAT1, ZMYM5, ZNF230, ZNF251, ZNF280A, ZNF33B, ZNF341, ZNF397, ZNF407, ZNF484, ZNF485, ZNF500, ZNF534, ZNF536, ZNF607, ZNF670, ZNF70, ZNF716, ZNF746, ZNF786, ZNF804A,
ZNF804B, ZNF91, ZNF99, ZNRF4, ZP4, ZPLD1, ZRANB2, ZSCAN18, ZSWIM2, ZXDB
